Organism: Xenopus tropicalis
Source: Alliance of Genome Resources disease annotations
Evidence codes: IEA electronic annotation

Associated genes (1):
- gns (glucosamine (N-acetyl)-6-sulfatase): implicated via orthology, IEA based on GNS (Hsa)

Disease: mucopolysaccharidosis type IIID
A mucopolysaccharidosis III that has material basis in homozygous or compound heterozygous mutation in GNS on chromosome 12q14.3.
Identifier: DOID:0111402
Synonyms: GNS deficiency; MPS 3 D; MPS3D; MPS III D; MPS IIID; MPS IIID - Sanfilippo syndrome D
Parent terms: is a autosomal recessive disease; is a mucopolysaccharidosis III
